# glycoside catabolic process (GO:0016139)

Organism: Caenorhabditis elegans
Source: WormEnrichr library GO Biological Process AutoRIF
Set type: genes linked to the term through PubMed papers that mention both

Genes (12):
- mev-1 (Succinate dehydrogenase cytochrome b560 subunit, mitochondrial)
- T22D1.2
- hsp-16.1 (Heat shock protein Hsp-16.1/Hsp-16.11)
- eat-2 (Neuronal acetylcholine receptor subunit eat-2)
- daf-2 (Insulin-like receptor subunit beta;Protein kinase domain-containing protein;receptor protein-tyrosine kinase)
- hsf-1 (Heat shock transcription factor hsf-1)
- ced-9 (Apoptosis regulator ced-9)
- sir-2.1 (NAD-dependent protein deacetylase sir-2.1)
- hsp-16.2 (Heat shock protein hsp-16.2;SHSP domain-containing protein)
- daf-16 (Forkhead box protein O)
- skn-1 (BZIP domain-containing protein;Protein skinhead-1)
- alfa-1 (ALS/FTD Associated gene homolog)
